Set: ibuprofen BOSS
Species: Homo sapiens
Database: Enrichr library DSigDB
Set type: genes related to a drug: targets, kinase assay hits, perturbation signatures and literature links
Resource: http://tanlab.ucdenver.edu/DSigDB/DSigDBv1.0/

Genes (51):
ACE, ACHE, ALB, ALOX5, APP, AQP2, ARSA, BBS9, CASP3, CDT1, COX8C, CYGB, CYLD, CYP1A2, CYP2B6, CYP2C19, CYP2C8, CYP2C9, CYP2D6, CYP3A4, CYREN, DECR1, DLD, DSC2, ESR1,
GPX1, GYPE, HBB, HLP, IL10, IL1B, IL6, INS, ISYNA1, KSR1, LDHA, MPO, NFKBIL1, OPTN, PHETA1, PI3, PLXNA3, PPIG, PTGS1, SERPINF2, SLC25A16, SLC7A1, TCOF1, TNF, TRAPPC9,
USO1
